Phenotype: Thyroiditis
Organism: Homo sapiens
Source: Human Phenotype Ontology gene annotations
Inflammation of the thyroid gland.
Identifier: HP:0100646
Synonyms: Thyroid gland inflammation
Parent terms: is a Abnormal thyroid morphology; is a Increased inflammatory response
Child terms with annotated genes: Hashimoto thyroiditis (20)

Genes with this phenotype in their diseases (38):
- ADA (adenosine deaminase): Omenn syndrome (ORPHA:39041, occasional)
- APC (APC regulator of Wnt signaling pathway): Familial adenomatous polyposis (ORPHA:733, very rare)
- CASP10 (caspase 10): Autoimmune lymphoproliferative syndrome (ORPHA:3261, occasional)
- CHD7 (chromodomain helicase DNA binding protein 7): Omenn syndrome (ORPHA:39041, occasional)
- CTLA4 (cytotoxic T-lymphocyte associated protein 4): Autoimmune lymphoproliferative syndrome due to CTLA4 haploinsuffiency (ORPHA:436159, occasional)
- DCLRE1C (DNA cross-link repair 1C): Omenn syndrome (ORPHA:39041, occasional)
- FAS (Fas cell surface death receptor): Autoimmune lymphoproliferative syndrome (ORPHA:3261, occasional)
- FASLG (Fas ligand): Autoimmune lymphoproliferative syndrome (ORPHA:3261, occasional)
- FOXN1 (forkhead box N1): T-cell immunodeficiency with thymic aplasia (ORPHA:83471, occasional)
- FOXP3 (forkhead box P3): Immune dysregulation-polyendocrinopathy-enteropathy-X-linked syndrome (ORPHA:37042, frequent)
- GPR35 (G protein-coupled receptor 35): Primary sclerosing cholangitis (ORPHA:171, occasional)
- HLA-DQA1 (major histocompatibility complex, class II, DQ alpha 1): celiac disease (OMIM:212750)
- HLA-DQB1 (major histocompatibility complex, class II, DQ beta 1): celiac disease (OMIM:212750)
- IL2RA (interleukin 2 receptor subunit alpha): immunodeficiency due to CD25 deficiency (OMIM:606367, 1/1)
- IL2RG (interleukin 2 receptor subunit gamma): Omenn syndrome (ORPHA:39041, occasional)
- IL7R (interleukin 7 receptor): Omenn syndrome (ORPHA:39041, occasional)
- ITCH (itchy E3 ubiquitin protein ligase): Syndromic multisystem autoimmune disease due to Itch deficiency (ORPHA:228426, frequent)
- LRBA (LPS responsive beige-like anchor protein): combined immunodeficiency due to LRBA deficiency (OMIM:614700, 1/9)
- MST1 (macrophage stimulating 1): Primary sclerosing cholangitis (ORPHA:171, occasional)
- NFKB2 (nuclear factor kappa B subunit 2): Deficiency in anterior pituitary function-variable immunodeficiency syndrome (ORPHA:293978)
- NLRP1 (NLR family pyrin domain containing 1): autoinflammation with arthritis and dyskeratosis (OMIM:617388, 1/3)
- NUDCD3 (NudC domain containing 3): Omenn syndrome (ORPHA:39041, occasional)
- PIK3CA (phosphatidylinositol-4,5-bisphosphate 3-kinase catalytic subunit alpha): Cowden syndrome 5 (OMIM:615108)
- PSMB10 (proteasome 20S subunit beta 10): Omenn syndrome (ORPHA:39041, occasional)
- PTEN (phosphatase and tensin homolog): Cowden syndrome 1 (OMIM:158350)
- RAG1 (recombination activating 1): Omenn syndrome (ORPHA:39041, occasional)
- RAG2 (recombination activating 2): Omenn syndrome (ORPHA:39041, occasional)
- RMRP (RNA component of mitochondrial RNA processing endoribonuclease): Omenn syndrome (ORPHA:39041, occasional)
- RNU6ATAC (RNA, U6atac small nuclear): Mendez-Johnson immunoneurologic syndrome (OMIM:621585, 2/2)
- SEMA4D (semaphorin 4D): Primary sclerosing cholangitis (ORPHA:171, occasional)
- SLC37A4 (solute carrier family 37 member 4): Glycogen storage disease due to glucose-6-phosphatase deficiency type Ib (ORPHA:79259, frequent)
- SOCS1 (suppressor of cytokine signaling 1): autoinflammatory syndrome with immunodeficiency (OMIM:619375, 1/10)
- STAT1 (signal transducer and activator of transcription 1): STAT1-related autoimmune enteropathy and endocrinopathy-susceptibility to chronic infections syndrome (ORPHA:391487, frequent)
- STAT5B (signal transducer and activator of transcription 5B): growth hormone insensitivity syndrome with immune dysregulation 2, autosomal dominant (OMIM:618985, 1/9)
- TCF4 (transcription factor 4): Primary sclerosing cholangitis (ORPHA:171, occasional)
- TG (thyroglobulin): autoimmune thyroiditis (OMIM:608175)
- TRAF3 (TNF receptor associated factor 3): immunodeficiency 132B (OMIM:621096, 1/1)
- ZFAT (zinc finger and AT-hook domain containing): autoimmune thyroiditis (OMIM:608175)

Further genes annotated to more specific terms (16):
PI4KA, SEC23B, ADA2, SLC12A3, FOXD3, AIRE, C1S, TTC7A, CDKN1B, PLCG2, FEM1B, MYT1L, IL18BP, POLG, TBX2, CLCNKB
